# trophoblast cell migration

Organism: Canis lupus familiaris
Source: Gene Ontology annotations
Aspect: biological process
Evidence codes: IEA electronic annotation

Trophoblast cell migration that is accomplished by extension and retraction of a pseudopodium. Trophoblast cells line the outside of the blastocyst.

Genes annotated directly (1):
- MMP2 (matrix metallopeptidase 2): involved in, IEA

Identifier: GO:0061450
Parent terms: is a ameboidal-type cell migration; part of embryo implantation
